Disease: intestinal disease
Species: Danio rerio
Database: Alliance of Genome Resources disease annotations
Description: A gastrointestinal system disease that is located in the intestine.
Identifier: DOID:5295
Synonyms: intestinal diseases
Parent terms: is a gastrointestinal system disease
Child terms with annotated genes: inflammatory bowel disease (309); intestinal schistosomiasis (8); sitosterolemia (2); enterokinase deficiency (1); intestinal atresia (16); short bowel syndrome (6); protein-losing enteropathy (4); rectal disease (779); mesenteric vascular occlusion (2); cecal disease (2); Peutz-Jeghers syndrome (1); duodenum disease (86); colonic disease (877); Cronkhite-Canada syndrome (38); diverticulitis (3); intestinal obstruction (151); Ileal Diseases (7); Intestinal Neoplasms (702); Enterocolitis (27); Parasitic Intestinal Diseases (4); Malabsorption Syndromes (88); Enteritis (7); bowel dysfunction (8)
Further genes annotated only to more specific terms: 1257
Evidence codes: IEA electronic annotation; TAS traceable author statement

Associated genes (24):
- il17a/f3 (interleukin 17a/f3): marker via orthology, IEA based on Il17f (Rno)
- baxa (BCL2 associated X, apoptosis regulator a): marker via orthology, IEA based on Bax (Rno)
- epx (eosinophil peroxidase): marker via orthology, IEA based on Mpo (Rno)
- zgc:153993 (zgc:153993): marker via orthology, IEA based on Bax (Rno)
- il1b (interleukin 1, beta): marker via orthology, IEA based on Il1b (Rno)
- itgb2 (integrin subunit beta 2): implicated via orthology, IEA based on ITGB2 (Hsa)
- slc10a2 (solute carrier family 10 member 2): implicated via orthology, IEA based on SLC10A2 (Hsa)
- med24 (mediator complex subunit 24): implicated, TAS (w24) PMID:26685876
- bmpr1ab (bone morphogenetic protein receptor type 1Ab): implicated via orthology, IEA based on BMPR1A (Hsa)
- casp3a (caspase 3, apoptosis-related cysteine peptidase a): marker via orthology, IEA based on Casp3 (Rno)
- muc2.1 (mucin 2.1): implicated via orthology, IEA based on Muc2 (Rno)
- mpx (myeloid-specific peroxidase): marker via orthology, IEA based on Mpo (Rno)
- si:ch73-208g10.1 (si:ch73-208g10.1): marker via orthology, IEA based on Icam1 (Rno)
- casp3b (caspase 3, apoptosis-related cysteine peptidase b): marker via orthology, IEA based on Casp3 (Rno)
- ptger4a (prostaglandin E receptor 4 (subtype EP4) a): implicated via orthology, IEA based on Ptger4 (Rno)
- nod2 (nucleotide-binding oligomerization domain containing 2): implicated via orthology, IEA based on NOD2 (Hsa)
- bmpr1aa (bone morphogenetic protein receptor type 1Aa): implicated via orthology, IEA based on BMPR1A (Hsa)
- sod2 (superoxide dismutase 2, mitochondrial): implicated via orthology, IEA based on Sod2 (Rno)
- icam3 (intercellular adhesion molecule 3): marker via orthology, IEA based on Icam1 (Rno)
- bcl2a (BCL2 apoptosis regulator a): implicated via orthology, IEA based on Bcl2 (Rno)
- ntrk2a (neurotrophic tyrosine kinase, receptor, type 2a): implicated via orthology, IEA based on Ntrk2 (Rno)
- cd28 (CD28 molecule): implicated via orthology, IEA based on CTLA4 (Hsa)
- il17a/f1 (interleukin 17a/f1): marker via orthology, IEA based on Il17f (Rno)
- bdnf (brain derived neurotrophic factor): implicated via orthology, IEA based on Bdnf (Rno)
